microRNA set: Basal cell carcinoma
Species: Homo sapiens
Database: miEAA, miRPathDB KEGG mature

microRNAs (20):
hsa-miR-1246, hsa-miR-125b-5p, hsa-miR-148a-3p, hsa-miR-150-3p, hsa-miR-152-3p, hsa-miR-155-3p, hsa-miR-199a-5p, hsa-miR-200a-5p, hsa-miR-200b-3p, hsa-miR-200b-5p, hsa-miR-200c-3p, hsa-miR-34c-3p, hsa-miR-374b-5p, hsa-miR-378a-3p, hsa-miR-429, hsa-miR-4632-3p, hsa-miR-5692b, hsa-miR-5692c, hsa-miR-6740-5p, hsa-miR-891b
